Transcription factor: Nr1h3 (nuclear receptor subfamily 1, group H, member 3)
Species: Mus musculus
Database: TFLink, small-scale evidence

Targets (18):
- Ucp1 (uncoupling protein 1 (mitochondrial, proton carrier)): inferred by curator [TRRUST]; PMID 29087512, 23139635, 18195045
- Pltp (phospholipid transfer protein): chromatin immunoprecipitation assay, inferred by curator [GTRD, TRRUST]; PMID 15171719, 29087512, 27924024
- Nos2 (nitric oxide synthase 2, inducible): chromatin immunoprecipitation assay, inferred by curator [GTRD, TRRUST]; PMID 29087512, 27924024, 16943198
- Lipe (lipase E, hormone sensitive type): chromatin immunoprecipitation assay, inferred by curator [GTRD, TRRUST]; PMID 21030586, 29087512, 27924024
- Nr1h3 (nuclear receptor subfamily 1, group H, member 3): chromatin immunoprecipitation assay, inferred by curator [GTRD, TRRUST]; PMID 27924024, 29087512, 12470296
- Bhlhe40 (basic helix-loop-helix family, member e40): chromatin immunoprecipitation assay, inferred by curator [GTRD, TRRUST]; PMID 29087512, 27924024, 19032342
- F3 (coagulation factor III, tissue factor): inferred by curator [TRRUST]; PMID 29087512, 15752369
- Plin1 (perilipin 1): chromatin immunoprecipitation assay, inferred by curator [GTRD, TRRUST]; PMID 21030586, 29087512, 27924024
- Arg2 (arginase type II): chromatin immunoprecipitation assay, inferred by curator [GTRD, TRRUST]; PMID 29087512, 27924024, 16943198
- Cyp7a1 (cytochrome P450, family 7, subfamily a, polypeptide 1): chromatin immunoprecipitation assay, inferred by curator [GTRD, TRRUST]; PMID 21963511, 29087512, 12117567, 27924024
- Mlxipl (MLX interacting protein-like): chromatin immunoprecipitation assay, inferred by curator [GTRD, TRRUST]; PMID 29087512, 27924024, 17107947
- Cyp7b1 (cytochrome P450, family 7, subfamily b, polypeptide 1): inferred by curator [TRRUST]; PMID 29087512, 18055760
- Apoe (apolipoprotein E): chromatin immunoprecipitation assay, inferred by curator [GTRD, TRRUST]; PMID 15171719, 29087512, 27924024
- Nanos2 (nanos C2HC-type zinc finger 2): inferred by curator [TRRUST]; PMID 29087512, 16943198
- Map3k8 (mitogen-activated protein kinase kinase kinase 8): chromatin immunoprecipitation assay, inferred by curator [GTRD, TRRUST]; PMID 29087512, 17536009, 27924024
- Srebf1 (sterol regulatory element binding transcription factor 1): chromatin immunoprecipitation assay, inferred by curator [GTRD, TRRUST]; PMID 18202130, 15171719, 29087512, 27924024
- Abcg1 (ATP binding cassette subfamily G member 1): inferred by curator [TRRUST]; PMID 15171719, 29087512
- Abca1 (ATP-binding cassette, sub-family A member 1): chromatin immunoprecipitation assay, inferred by curator [GTRD, TRRUST]; PMID 22711909, 29087512, 27924024
